Organism: Drosophila melanogaster
Source: Gene Ontology annotations
Aspect: biological process
Evidence codes: IMP mutant phenotype

Genes annotated directly (1):
- crb (crumbs): involved in, IMP PMID:19567473

GO term: cell morphogenesis involved in Malpighian tubule morphogenesis
The shape change of an epithelial cell from a columnar to squamous cell morphology that contributes to the shaping of the Malpighian tubule.
Identifier: GO:0061336
Parent terms: is a cell morphogenesis; part of Malpighian tubule morphogenesis
